Mequitazine H1-Antihistamine Action
Homo sapiens, SMPDB, Enrichment Map gene sets

Identifier: SMP0059720

Genes (8):
- GNAQ (G protein subunit alpha q)
- HRH1 (histamine receptor H1)
- PRKCB (protein kinase C beta)
- GNG2 (G protein subunit gamma 2)
- ITPR1 (inositol 1,4,5-trisphosphate receptor type 1)
- PLCB1 (phospholipase C beta 1)
- NFKB1 (nuclear factor kappa B subunit 1)
- GNB1 (G protein subunit beta 1)
